Organism: Mus musculus
Source: Enrichr library MGI Mammalian Phenotype 2017
Set type: genes associated with a phenotype

Genes (19):
Btbd9, C3, Cacna1c, Cacnb3, Comt, Cpeb3, Disc1, Fabp7, Gabra2, Gpr85, Hdac2, Il1r1, Kcnip3, Lrrtm1, Nbea, Rnf103, Shank3, Spire1, Tsx

Gene list: MP:0009453 enhanced contextual conditioning behavior
